Holoprosencephaly 13, X-linked
Drosophila melanogaster, Alliance of Genome Resources disease annotations

A holoprosencephaly characterized by midline developmental defects that mainly affect the brain and craniofacial structure that has material basis in heterozygous mutation in the STAG2 gene on chromosome Xq25.

Identifier: DOID:0060954
Synonyms: Holoprosencephaly 13; HPE13
Parent terms: is a X-linked dominant disease; is a X-linked recessive disease; is a holoprosencephaly
Evidence codes: IEA electronic annotation

Associated genes (2):
- SA1 (Stromalin 1): implicated via orthology, IEA based on STAG2 (Hsa)
- SA2 (Stromalin 2): implicated via orthology, IEA based on STAG2 (Hsa)
